Gene list: HUS1
Organism: Homo sapiens
Source: Harmonizome dataset Pathway Commons Protein-Protein Interactions
Set type: interacting protein
Association: protein-protein associations from low-throughput or high-throughput protein-protein interaction data
Measurement: association by data aggregation
HUS1 checkpoint homolog (S. pombe). The protein encoded by this gene is a component of an evolutionarily conserved, genotoxin-activated checkpoint complex that is involved in the cell cycle arrest in response to DNA damage. This protein forms a heterotrimeric complex with checkpoint proteins RAD9 and RAD1. In response to DNA damage, the trimeric complex interacts with another protein complex consisting of checkpoint protein RAD17 and four small subunits of the replication factor C (RFC), which loads the combined complex onto the chromatin. The DNA damage induced chromatin binding has been shown to depend on the activation of the checkpoint kinase ATM, and is thought to be an early checkpoint signaling event. Alternative splicing results in multiple transcript variants. [provided by RefSeq, Feb 2011] (NCBI Entrez Gene Database, 3364)
Link: http://www.ncbi.nlm.nih.gov/gene/3364

Genes (55):
- ALDOB (aldolase, fructose-bisphosphate B)
- ATR (ATR checkpoint kinase)
- CD200 (CD200 molecule)
- COPS5 (COP9 signalosome subunit 5)
- DNAJC7 (DnaJ heat shock protein family (Hsp40) member C7)
- E2F1 (E2F transcription factor 1)
- FAAP100 (FA core complex associated protein 100)
- FANCA (FA complementation group A)
- FANCB (FA complementation group B)
- FANCC (FA complementation group C)
- FANCD2 (FA complementation group D2)
- FANCE (FA complementation group E)
- FANCF (FA complementation group F)
- FANCG (FA complementation group G)
- FANCI (FA complementation group I)
- FANCL (FA complementation group L)
- FEN1 (flap structure-specific endonuclease 1)
- HDAC1 (histone deacetylase 1)
- HECW2 (HECT, C2 and WW domain containing E3 ubiquitin protein ligase 2)
- HES1 (hes family bHLH transcription factor 1)
- HPRT1 (hypoxanthine phosphoribosyltransferase 1)
- HUS1B (HUS1 checkpoint clamp component B)
- LIG1 (DNA ligase 1)
- MAX (MYC associated transcriptional regulator X)
- MCM2 (minichromosome maintenance complex component 2)
- MDM2 (MDM2 proto-oncogene)
- MSH2 (mutS homolog 2)
- MSH3 (mutS homolog 3)
- MSH6 (mutS homolog 6)
- NBN (nibrin)
- PCNA (proliferating cell nuclear antigen)
- POLB (DNA polymerase beta)
- PSD (pleckstrin and Sec7 domain containing)
- PSMA2 (proteasome 20S subunit alpha 2)
- RAD1 (RAD1 checkpoint DNA exonuclease)
- RAD17 (RAD17 checkpoint clamp loader component)
- RAD9A (RAD9 checkpoint clamp component A)
- RAD9B (RAD9 checkpoint clamp component B)
- RFC2 (replication factor C subunit 2)
- RFC3 (replication factor C subunit 3)
- RFC4 (replication factor C subunit 4)
- RFC5 (replication factor C subunit 5)
- RPA1 (replication protein A1)
- RPA2 (replication protein A2)
- SFN (stratifin)
- STRAP (serine/threonine kinase receptor associated protein)
- TAF1 (TATA-box binding protein associated factor 1)
- UBC (ubiquitin C)
- UBE2T (ubiquitin conjugating enzyme E2 T)
- YWHAB (tyrosine 3-monooxygenase/tryptophan 5-monooxygenase activation protein beta)
- YWHAE (tyrosine 3-monooxygenase/tryptophan 5-monooxygenase activation protein epsilon)
- YWHAG (tyrosine 3-monooxygenase/tryptophan 5-monooxygenase activation protein gamma)
- YWHAH (tyrosine 3-monooxygenase/tryptophan 5-monooxygenase activation protein eta)
- YWHAQ (tyrosine 3-monooxygenase/tryptophan 5-monooxygenase activation protein theta)
- YWHAZ (tyrosine 3-monooxygenase/tryptophan 5-monooxygenase activation protein zeta)
